# HER2-positive carcinoma of breast

Organism: Homo sapiens
Source: DisGeNET, all sources
Class: Neoplastic Process

Score 0.1 to 0.3 (10):
- CDK4 (cyclin dependent kinase 4)
- EGFR (epidermal growth factor receptor)
- ERBB2 (erb-b2 receptor tyrosine kinase 2)
- ERBB3 (erb-b2 receptor tyrosine kinase 3)
- ESR1 (estrogen receptor 1)
- PIK3CA (phosphatidylinositol-4,5-bisphosphate 3-kinase catalytic subunit alpha)
- PIK3CB (phosphatidylinositol-4,5-bisphosphate 3-kinase catalytic subunit beta)
- PIK3CD (phosphatidylinositol-4,5-bisphosphate 3-kinase catalytic subunit delta)
- PIK3CG (phosphatidylinositol-4,5-bisphosphate 3-kinase catalytic subunit gamma)
- CD274 (CD274 molecule)

Score below 0.1, mostly text-mined (278):
AKT1, PTEN, HSP90AA1, TP53, AR, FASN, BCL2, CYP19A1, E2F1, EGF, ERBB4, STAT3, BRCA1, ETV4, PTK2B, FCGR3A, MTOR, HSD17B4, HSF1, IGF1R, IL6, MUC4, MYC, NOTCH1, PGR,
PTPN11, SLC25A43, DM1-AS, PARP1, AKT2, ANXA1, AREG, CD44, E2F3, EPHA2, FCGR2A, IGF1, EPCAM, NBN, PCNA, PDCD1, ABCB1, PIN1, PLK1, MAPK1, MAP2K7, PTGS2, STK11, TFAP2C, TOP2A,
VEGFA, YAP1, NMU, FOXP3, RMDN3, LIN28A, MTDH, MIR21, CD24, AOC1, ADAM10, ADRB2, AK4, ALDH1A3, ALK, FAS, ATF4, ATM, ATR, AXL, BAG1, BARD1, CCND1, BSG, CA12,
CAPN2, CASP1, CCK, CCNB1, TNFRSF8, CD36, CD59, CDK1, CLCN3, CCR7, COL11A2, CTLA4, CYP2D6, CD55, DOCK1, ATN1, DUSP1, EFNA1, ELF3, EPAS1, EPHA5, EPHB2, EPHB4, EPOR, ESRRA,
MECOM, FABP7, FANCF, FAT1, FEN1, FES, FGF5, FGFR1, FOXF2, FOXM1, FOXO3, FLT4, GDF2, GJA1, GCLC, GLI1, GRB2, GRB7, CXCL1, GSK3B, H2AX, NRG1, HOXC4, IFI27, IGFBP3,
IL2RG, IL15, IRS1, KRAS, KRT19, SMAD3, MCL1, MET, MIF, MKI67, MMP2, MMP9, MMP11, MST1R, MT-CO2, MUC1, MYLK, NEU1, NOTCH2, NPAS2, NRF1, NTRK1, ROR1, P4HA1, PAEP,
SERPINE1, PAK2, PFKFB3, PFKP, PLCG1, PTPA, PRKAA1, PRKAA2, PRKAB1, MAPK3, MAPK8, MAP2K1, EIF2AK2, PSMD9, PTK6, PTPN1, PTPRO, RAC1, RAF1, RAG2, KDM5A, ROS1, RPS6, S100A1, S100B,
CCL5, CXCL5, SH3GL1, SHBG, SPARC, SPP1, SRY, STAT1, TAP1, TAFAZZIN, TEAD4, TGFBI, TNF, TYMS, UGCG, EZR, YES1, ZFP36, PCGF2, USP9X, CUL3, PIK3R3, LMO4, ABCC3, TNFSF10,
INPP4B, HDAC3, SPHK1, MPZL1, PKD2L1, CCNE2, NEURL1, SCAMP1, BCAR1, HDAC9, MTSS1, GAB2, AKT3, LYPLA1, FST, TADA3, ZNRD2, CXCL13, DCTN6, KIF2C, IL24, CDC37, PLAAT3, RASSF1, PTENP1,
ECD, KLRK1, SIRT1, MAPK8IP2, WBP2, SMUG1, PDCD4, EML4, TBK1, SERTAD1, HUNK, TMED7, ING4, GPN3, GSDMB, BMAL2, RHOJ, SFMBT2, KMT2C, GAS5, CDCP1, GATM, PPP1R2C, VMP1, KCTD10,
PPP1R1B, ADGRF1, MACC1, NUP43, TICAM2, NDUFS7, MALAT1, MIR193A, MIR199B, MIR20A, MIR200C, MIR205, MIR222, MIR30B, MIR373, MIR375, MIR451A, MIR608, CCR2, MIR770, CDKN2B-AS1, AGAP2-AS1, TMED7-TICAM2, KLRC4-KLRK1, SNHG14,
LINC01638, MTCO2P12, H3P23

UMLS: C1960398
